Gene list: Hemorrhage from gastrointestinal ulcer
Species: Homo sapiens
Database: Enrichr library PheWeb 2019
Set type: genes mapped to variants associated with a trait
Resource: http://pheweb.sph.umich.edu/

Genes (16):
- CARTPT (CART prepropeptide)
- CASZ1 (castor zinc finger 1)
- CLMN (calmin)
- DIPK2B (divergent protein kinase domain 2B)
- DPP10 (dipeptidyl peptidase like 10)
- FHOD1 (formin homology 2 domain containing 1)
- FREM2 (FRAS1 related extracellular matrix 2)
- GPAM (glycerol-3-phosphate acyltransferase, mitochondrial)
- KLF12 (KLF transcription factor 12)
- LSM10 (LSM10, U7 small nuclear RNA associated)
- NR3C2 (nuclear receptor subfamily 3 group C member 2)
- NXN (nucleoredoxin)
- OSCP1 (organic solute carrier partner 1)
- SLC9A5 (solute carrier family 9 member A5)
- WHRN (whirlin)
- ZWINT (ZW10 interacting kinetochore protein)
